Organism: Aspergillus nidulans FGSC A4
Source: Gene Ontology annotations
Aspect: molecular function
Evidence codes: IBA biological aspect of ancestor; IEA electronic annotation

Genes annotated directly (1):
- ANIA_03223 (6-phosphofructo-1-kinase): enables, IBA; IEA | contributes to, IEA

GO term: 6-phosphofructokinase activity
Catalysis of the reaction: ATP + D-fructose-6-phosphate = ADP + D-fructose 1,6-bisphosphate.
Identifier: GO:0003872
Synonyms: 6-phosphofructokinase reduction
Parent terms: is a phosphofructokinase activity
